# Non-small cell lung cancer recurrent

Organism: Homo sapiens
Source: DisGeNET, all sources
Class: Neoplastic Process

Score 0.1 to 0.3 (1):
- EGFR (epidermal growth factor receptor)

Score below 0.1, mostly text-mined (12):
- CD274 (CD274 molecule)
- KRAS (KRas proto-oncogene, GTPase)
- TP53 (tumor protein p53)
- CEACAM5 (CEA cell adhesion molecule 5)
- COL11A1 (collagen type XI alpha 1 chain)
- ENO2 (enolase 2)
- ERBB2 (erb-b2 receptor tyrosine kinase 2)
- TNC (tenascin C)
- KRT19 (keratin 19)
- NKTR (natural killer cell triggering receptor)
- ROS1 (ROS proto-oncogene 1, receptor tyrosine kinase)
- DYRK2 (dual specificity tyrosine phosphorylation regulated kinase 2)

UMLS: C0278517
